# Brain SF-539 BTO:0004214 SF539 NCI60

Organism: Homo sapiens
Source: Enrichr library ProteomicsDB 2020
Set type: proteins with high abundance in a cell line or tissue by mass spectrometry
Resource: https://www.proteomicsdb.org/

Genes (208):
ACTN4, ADAMTS1, ADAT1, AHDC1, AHSG, AKT1S1, ALKBH3, AMOTL2, AP5S1, ARF4, ARHGAP31, ARHGAP39, ARHGDIA, ARHGEF10, ARHGEF17, ARMC9, ASPSCR1, ATP6V1A, ATP6V1B2, ATP6V1E1, BAD, BARD1, BCOR, CALD1, CALU,
CAP2, CAPZA1, CASZ1, CD109, CD99L2, CDC25C, CDC42EP1, CDK4, CERCAM, CFL2, CLIC4, CLTA, CNN3, CNRIP1, COL12A1, COL1A1, COL1A2, COL4A1, COL5A1, COL5A2, COL6A1, COL6A2, COL6A3, COLGALT1, COPZ2,
CPA4, CPEB4, CPQ, CRIP2, CRTAP, CSPP1, CTHRC1, CTSL, DAPK3, DVL3, DYNC2I2, EDIL3, EIF4EBP1, EIF5A2, ENG, EPC1, ERF, EVI5, FAIM, FAM114A1, FBN1, FBXO11, FCER1G, FHIP2B, FILIP1L,
FKBP14, FKBP7, FKBP9, FOSL2, FOXO3, FOXP4, FRMD6, FSTL1, GORAB, GTF2IRD1, HCFC2, HDAC8, HDLBP, HTRA1, IDI1, IFITM3, IGF2, IGFBP7, ITGB8, KANK2, KBTBD2, KCTD15, KDM6A, KIF1B, LARP6,
LATS1, LGALS1, LMCD1, LMO7, LMTK2, LOX, LOXL2, LUZP1, LYSMD1, LYST, MANSC1, MAP1A, MAP3K2, MAPK9, MARCKS, MEA1, MSRB3, NAV1, NDEL1, NEU1, NFIC, NFIX, NOSIP, NOTCH2, NRP2,
NSMAF, NTAQ1, P3H1, P3H2, P3H3, P3H4, P4HA2, PALLD, PCOLCE, PDE1C, PDLIM2, PDRG1, PEA15, PEAK1, PFN2, PHF12, PHF21A, PLAU, PLOD1, PLOD2, PLXNA2, POFUT2, POLI, PPIA, PRSS23,
PXDN, RBMS1, RCN3, REST, RGL2, RILPL1, RPL22, RPL32, RPL4, RPP14, RPP25L, RPS27A, SDCBP, SDF4, SEC13, SELENOM, SENP6, SERPINB7, SERPINH1, SH2D4A, SHKBP1, SIK2, SIX5, SMAD1, SNX14,
SPARC, SQSTM1, SREBF2, STARD13, SYNC, SYNPO, TAGLN2, TBL1XR1, TBX3, TCEAL3, TGFBI, TMCO4, TMSB10, TNRC18, TNRC6C, TNS3, TPCN1, TPM1, TRERF1, TRIM44, TRPS1, TSEN15, TTC21B, TUBA1C, UBE2B,
USP40, VASN, VCP, VIM, WIPI1, YBX1, ZBTB2, ZFAND3
